GO term: positive regulation of potassium ion transmembrane transport
Species: Bos taurus
Database: Gene Ontology annotations
Description: Any process that activates or increases the frequency, rate or extent of potassium ion transmembrane transport.
Identifier: GO:1901381
Synonyms: positive regulation of potassium ion membrane transport; up regulation of potassium ion transmembrane transport; up-regulation of potassium ion transmembrane transport; upregulation of potassium ion transmembrane transport
Parent terms: is a positive regulation of potassium ion transport; is a regulation of potassium ion transmembrane transport; is a positive regulation of cation transmembrane transport
Regulates: positively regulates potassium ion transmembrane transport
Child terms with annotated genes: positive regulation of potassium ion import across plasma membrane (1); positive regulation of potassium ion export across plasma membrane (1)
Aspect: biological process
Evidence codes: IEA electronic annotation

Genes annotated directly: involved in, IEA (4):
- FHL1 (four and a half LIM domains 1)
- KCNQ1 (potassium voltage-gated channel subfamily Q member 1)
- KCNH2 (potassium voltage-gated channel subfamily H member 2)
- AKAP6 (A-kinase anchoring protein 6)

Further genes annotated to more specific terms (2):
- ATP1B3 (ATPase Na+/K+ transporting subunit beta 3)
- NPPA (natriuretic peptide A)
